Organism: Xenopus tropicalis
Source: Gene Ontology annotations
Aspect: biological process
Evidence codes: IBA biological aspect of ancestor

Genes annotated directly (2):
- alas1 (5'-aminolevulinate synthase 1): involved in, IBA
- alas2 (5'-aminolevulinate synthase 2): involved in, IBA

GO term: hemoglobin biosynthetic process
The chemical reactions and pathways resulting in the formation of hemoglobin, an oxygen carrying, conjugated protein containing four heme groups and globin.
Identifier: GO:0042541
Synonyms: haemoglobin biosynthesis; haemoglobin biosynthetic process; hemoglobin anabolism; hemoglobin biosynthesis; hemoglobin formation; hemoglobin synthesis
Parent terms: is a macromolecule biosynthetic process; is a hemoglobin metabolic process
